Organism: Candida parapsilosis CDC317
Source: Gene Ontology annotations
Aspect: molecular function
Evidence codes: IEA electronic annotation

Genes annotated directly (1):
- CPAR2_100420 (polyphosphatase): enables, IEA

Further genes annotated to more specific terms (2):
- CPAR2_603180 (uncharacterized protein)
- CPAR2_703270 (phosphatidylinositol-3-/phosphoinositide 5-phosphatase)

GO term: inositol phosphate phosphatase activity
Catalysis of the reaction: inositol phosphate(n) + H2O = inositol phosphate(n-1) + phosphate. This reaction is the removal of a phosphate group from an inositol phosphate.
Identifier: GO:0052745
Parent terms: is a phosphatase activity
Child terms with annotated genes: inositol bisphosphate phosphatase activity (2); inositol trisphosphate phosphatase activity (2); inositol tetrakisphosphate phosphatase activity (1); inositol pentakisphosphate phosphatase activity (1)
